# gambogic

Organism: Homo sapiens
Source: Harmonizome dataset GeneRIF Biological Term Annotations
Set type: biological term
Association: gene-biological term associations from literature-supported statements describing functions of genes
Measurement: association by literature curation

Genes (12):
- BCL2 (BCL2 apoptosis regulator)
- BCL2L1 (BCL2 like 1)
- CASP3 (caspase 3)
- DIDO1 (death inducer-obliterator 1)
- KCNH2 (potassium voltage-gated channel subfamily H member 2)
- MMP9 (matrix metallopeptidase 9)
- NCOA3 (nuclear receptor coactivator 3)
- NTRK1 (neurotrophic receptor tyrosine kinase 1)
- NUP88 (nucleoporin 88)
- TFRC (transferrin receptor)
- TIMP1 (TIMP metallopeptidase inhibitor 1)
- TP53 (tumor protein p53)
